ZNF532 (zinc finger protein 532)
Homo sapiens, ChEA3 tissue library, fibroblast

Content: genes co-expressed with the factor in samples of this tissue

Co-expressed genes (300):
ESRP1, EP300, FNBP1L, LIN28B, NKAIN1, SALL2, PROM1, CRIPTO, PHC1, TRIM71, TET1, CGNL1, ADD2, SYT6, CECR2, GABRB3, ZNF423, DUSP16, SALL4, NSD1, TRIM24, FGFR2, JARID2, VRTN, BCL9,
LIN28A, AIF1L, POU2F1, JMJD1C, IL17RD, F11R, VANGL2, IGF2BP1, PREX2, LRBA, AFDN, CHD7, CAMKV, PHF21B, ACACA, SORL1, L1TD1, SLC7A3, MAL2, SEPHS1, SETD5, MYCN, KDM1A, RCC2, LRRN1,
MBTD1, CCDC88C, GRK3, KDF1, GRID2, CXADR, HSD11B2, USP44, RCOR2, MEX3A, ALMS1, EIF4EBP2, KDM6A, STRBP, NR6A1, KDM5B, KIF21B, CACNA1B, SEMA6A, ZFP42, ADGRV1, BPTF, INPP5F, FAM169A, TTC9,
MYSM1, SMARCC1, CRIP3, FHDC1, C13orf42, VASH2, ZNF462, AASS, MAP7, JPH1, USP9X, DENND1C, PHC1P1, MEX3C, PTPRD, TDRP, VWDE, CALB1, COBL, WNK3, CACHD1, PRKX, GLDC, PLCH1, MDN1,
DGKK, NECTIN1, NLGN4X, LCK, KCNQ2, BEND4, RBPMS2, HCN4, NELL2, EPHA1, PROKR1, GALNT17, ACVR2B, ENTREP1, SBK1, N4BP3, EPHX3, PTPRZ1, FRAS1, CHST4, IQGAP2, TMEM125, ZDHHC22, PLEKHG4B, CNOT1,
ARID3B, TEAD2, TERF1, POGZ, ZNF609, PRSS45P, P2RY1, RNF44, CACNA2D2, CD24, AMER1, EPCAM, FHIP1A, TC2N, PDE7A, NANOG, GRIK5, TMEM151B, PCDH1, PPM1H, IGSF21, TCF20, CLDN6, IGSF9B, TUNAR,
TUBB2B, CBX2, RAB25, RP11-520B13.8, RASL11B, HTR7, ADGRL2, ZBTB39, JADE1, FGFBP3, CDH1, SOX13, GRIP1, UGT3A2, FXYD6, ZMYM3, PLA2G3, EPB41, PDZD4, CUX2, PIM2, UBR5, ARFGEF3, LRP6, SNRPN,
HLA-DPB2, CCND2, CDH3, PNMA3, SEMA4D, AP1M2, PRKCQ, TJP1, PHLPP1, TMEM132B, LINGO1, KLKB1, CELSR3, CNMD, NLN, RESF1, HSD17B4, QSER1, IGDCC3, CBLC, SEPTIN3, PPP1R16B, PRDM14, ADGRL1, KCNK5,
WSCD1, SINHCAF, RFX7, UNC13A, SYNGAP1, WNK2, SYT2, RIMS4, GABRP, ARFGEF1, SPINT1, XKR7, RP11-255H23.2, ADCY2, CHD8, LRIG1, ANOS1, FZD3, FAM131B, DSG2, KDR, GCNT2, RBM47, AK4, HOOK1,
HAS3, SCG3, GPC4, PAK1, DAPK1, MED14, SORBS1, SPTBN2, TNRC6A, YBX2, ADAM22, TENT5B, ZNF687, ERBB2, TEX15, CRABP1, ATF7IP, PRSS8, CNTNAP2, ZSCAN10, ALPL, B3GALT5, ST6GAL1, RAB11FIP4, MYH10,
CGN, RIMKLB, GPRIN2, MYO5C, DNMT3B, RYR2, NBEAL2, LARGE1, VN1R51P, NMRK2, FOXN3, N4BP2, DSC2, PRR14L, ZIC2, IGF2BP3, NASP, IGF1R, STK26, KLHDC7A, LRRC8B, PROKR2, SLC7A8, IGLON5, TOP2B,
ZMYM2, TSSC2, PTBP3, ZNF496, PLP1, UBE4B, FOXO1, CLDN7, NSUN7, PUM1, TNFRSF8, GRB7, GPR19, LHFPL4, CRMP1, CACNG5, ZIC3, ZNF398, FREM2, CYYR1, TBC1D16, NLRP2, PROSER1, SMPDL3B, JPH3
